# alzheimer`s disease

Organism: Homo sapiens
Source: Harmonizome dataset GAD Gene-Disease Associations
Set type: disease
Association: gene-disease associations curated from genetic association studies
Measurement: genetic association by data aggregation from genome-wide association and other genetic association studies

A tauopathy that results in progressive memory loss, impaired thinking, disorientation, and changes in personality and mood starting and leads in advanced cases to a profound decline in cognitive and physical functioning and is marked histologically by the degeneration of brain neurons especially in the cerebral cortex and by the presence of neurofibrillary tangles and plaques containing beta-amyloid. It is characterized by memory lapses, confusion, emotional instability and progressive loss of mental ability. (Human Disease Ontology, DOID_10652)

Genes (5):
A2M, APOE, BCHE, IL4, IL6
